Organism: Homo sapiens
Source: miEAA, GO Annotations indirect mature

microRNAs (138):
hsa-miR-4493, hsa-miR-552-3p, hsa-miR-7108-3p, hsa-miR-125a-3p, hsa-miR-3152-3p, hsa-miR-6131, hsa-miR-320a-3p, hsa-miR-4433a-3p, hsa-miR-4478, hsa-miR-6504-3p, hsa-miR-6133, hsa-miR-340-3p, hsa-miR-103a-3p, hsa-miR-3155a, hsa-miR-6859-3p, hsa-miR-605-3p, hsa-miR-101-3p, hsa-miR-6843-3p, hsa-miR-6884-5p, hsa-miR-3140-3p, hsa-miR-512-5p, hsa-miR-4672, hsa-miR-6834-5p, hsa-miR-548aj-3p, hsa-let-7b-5p,
hsa-miR-642a-5p, hsa-miR-1226-5p, hsa-miR-548am-3p, hsa-miR-4695-5p, hsa-miR-548ac, hsa-miR-6849-3p, hsa-miR-4789-5p, hsa-miR-769-3p, hsa-miR-3929, hsa-miR-4667-3p, hsa-miR-3124-3p, hsa-miR-1260b, hsa-miR-4510, hsa-miR-6129, hsa-miR-190a-3p, hsa-miR-582-5p, hsa-miR-6801-5p, hsa-miR-4684-5p, hsa-miR-6130, hsa-miR-7110-3p, hsa-miR-7160-5p, hsa-miR-4279, hsa-miR-338-3p, hsa-miR-548x-3p, hsa-miR-363-3p,
hsa-miR-3190-5p, hsa-miR-6747-3p, hsa-miR-192-5p, hsa-miR-4649-3p, hsa-miR-1265, hsa-miR-6827-3p, hsa-miR-1470, hsa-miR-6868-3p, hsa-miR-514a-3p, hsa-miR-1224-3p, hsa-miR-548z, hsa-miR-1180-3p, hsa-miR-548ah-3p, hsa-miR-130b-5p, hsa-miR-6089, hsa-miR-484, hsa-miR-6873-3p, hsa-miR-4454, hsa-miR-1976, hsa-miR-655-3p, hsa-miR-6734-5p, hsa-miR-548h-3p, hsa-miR-6771-3p, hsa-miR-5587-5p, hsa-miR-3913-3p,
hsa-miR-940, hsa-miR-6734-3p, hsa-miR-6127, hsa-miR-3155b, hsa-miR-489-3p, hsa-miR-4446-5p, hsa-miR-3667-3p, hsa-miR-5688, hsa-miR-4722-5p, hsa-miR-423-5p, hsa-miR-4740-3p, hsa-miR-4435, hsa-miR-92b-3p, hsa-miR-4258, hsa-miR-514b-3p, hsa-miR-92a-3p, hsa-miR-6893-5p, hsa-miR-6875-5p, hsa-miR-1250-3p, hsa-miR-6817-3p, hsa-miR-448, hsa-miR-3937, hsa-miR-3664-3p, hsa-miR-155-5p, hsa-miR-3663-5p,
hsa-miR-485-5p, hsa-miR-6778-3p, hsa-miR-5702, hsa-miR-451a, hsa-miR-548ae-3p, hsa-miR-627-3p, hsa-miR-6727-3p, hsa-miR-548j-3p, hsa-miR-3934-5p, hsa-miR-548aq-3p, hsa-miR-3126-5p, hsa-miR-8080, hsa-miR-510-5p, hsa-miR-6126, hsa-miR-30a-5p, hsa-miR-4768-3p, hsa-miR-449a, hsa-miR-6864-5p, hsa-miR-665, hsa-miR-764, hsa-miR-6848-3p, hsa-miR-219b-3p, hsa-miR-4722-3p, hsa-miR-548bb-3p, hsa-miR-335-5p,
hsa-miR-122-5p, hsa-miR-6808-5p, hsa-miR-1827, hsa-miR-498-5p, hsa-miR-181a-5p, hsa-miR-6768-5p, hsa-miR-215-5p, hsa-miR-5690, hsa-miR-302f, hsa-miR-8070, hsa-miR-548d-3p, hsa-miR-495-3p, hsa-miR-32-5p

microRNA set: tetraspanin-enriched microdomain (GO:0097197)
